Gene list: TG(16:0/20:5(5Z,8Z,11Z,14Z,17Z)/18:2(9Z,12Z))
Species: Homo sapiens
Database: Harmonizome dataset HMDB Metabolites of Enzymes
Link: http://www.hmdb.ca/metabolites/HMDB44570
Set type: metabolite
Association: protein-metabolite associations by manual literature curation
Measurement: association by literature curation

Genes (34):
APOA1, APOA4, APOA5, APOB, APOC3, APOE, CD36, CEL, CES1, CETP, CPT1A, CPT1B, CPT2, DGAT1, DGAT2, LIPA, LIPC, LIPE, LIPF, LIPG, LPL, MGLL, MOGAT1, MOGAT2, MOGAT3,
MTTP, P4HB, PLB1, PNLIP, PNLIPRP1, PNLIPRP2, PNPLA3, PNPLA4, SLC27A1
